KLRG2 (Homo sapiens): relations recorded in curated interaction databases

KLRG2 interacts with ABCB7 (BioGRID) [PMID 33961781]; ADGRG5 (IntAct/BioGRID) [PMID 28514442, 33961781]; ALG11 (BioGRID) [PMID 33961781]; APBA2 (IntAct/BioGRID) [PMID 28514442, 33961781]; AURKA (IntAct/BioGRID) [PMID 28514442, 33961781]; AVPR1B (BioGRID) [PMID 33961781]; B3GAT3 (BioGRID) [PMID 33961781]; BOLA2 (BioGRID) [PMID 33961781]; BOLA2B (BioGRID) [PMID 33961781]; C11orf87 (BioGRID) [PMID 33961781]; C3orf62 (BioGRID) [PMID 33961781]; CD47 (IntAct/BioGRID) [PMID 28514442, 33961781]; CD8B (BioGRID) [PMID 33961781]; CFTR (IntAct) [PMID 36012204]; CHRNA4 (BioGRID) [PMID 33961781]; CLRN2 (BioGRID) [PMID 33961781]; CNTNAP1 (BioGRID) [PMID 33961781]; COLEC12 (IntAct/BioGRID) [PMID 28514442, 33961781]; COQ8B (BioGRID) [PMID 33961781]; DOLK (BioGRID) [PMID 33961781]; EGFL7 (IntAct/BioGRID) [PMID 28514442, 33961781]; EMILIN3 (IntAct/BioGRID) [PMID 28514442, 33961781]; ENTREP3 (IntAct/BioGRID) [PMID 28514442]; EPHA4 (IntAct/BioGRID) [PMID 28514442, 33961781]; EPHB1 (IntAct/BioGRID) [PMID 28514442, 33961781].
KLRG2 interacts with EPHB4 (IntAct/BioGRID) [PMID 28514442, 33961781]; F5 (IntAct/BioGRID) [PMID 28514442, 33961781]; FAM171A2 (IntAct/BioGRID) [PMID 28514442, 33961781]; FGFRL1 (IntAct/BioGRID) [PMID 28514442, 33961781]; FNDC3B (IntAct/BioGRID) [PMID 28514442, 33961781]; FRMD5 (BioGRID) [PMID 33961781]; GLRX3 (IntAct/BioGRID) [PMID 26186194, 28514442, 33961781]; GPAT4 (BioGRID) [PMID 33961781]; GXYLT2 (IntAct/BioGRID) [PMID 28514442, 33961781]; HLA-C (BioGRID) [PMID 33961781]; HLA-DPA1 (IntAct/BioGRID) [PMID 26186194, 28514442, 33961781]; HRAS (IntAct) [PMID 30194290]; HS3ST1 (BioGRID) [PMID 33961781]; HSPA9 (BioGRID) [PMID 33961781]; HTR2C (IntAct/BioGRID) [PMID 28514442, 33961781]; IL27RA (BioGRID) [PMID 33961781]; INTS7 (BioGRID) [PMID 33961781]; IPPK (BioGRID) [PMID 33961781]; ITFG1 (BioGRID) [PMID 33961781]; ITIH2 (BioGRID) [PMID 33961781]; KCNK3 (IntAct) [PMID 36012204]; KRAS (IntAct/BioGRID) [PMID 30194290]; KRTCAP3 (BioGRID) [PMID 33961781]; LPCAT2 (BioGRID) [PMID 33961781]; LPCAT4 (BioGRID) [PMID 33961781].
KLRG2 interacts with LPGAT1 (BioGRID) [PMID 33961781]; LRFN1 (BioGRID) [PMID 33961781]; LRRC4B (IntAct/BioGRID) [PMID 28514442, 33961781]; LTBP1 (IntAct/BioGRID) [PMID 28514442, 33961781]; MANSC1 (IntAct/BioGRID) [PMID 28514442, 33961781]; MSMO1 (BioGRID) [PMID 33961781]; NOP9 (BioGRID) [PMID 33961781]; NRAS (IntAct/BioGRID) [PMID 30194290]; OCLN (BioGRID) [PMID 33961781]; ORC4 (BioGRID) [PMID 33961781]; PCDHA12 (IntAct/BioGRID) [PMID 28514442, 33961781]; PCDHA7 (BioGRID) [PMID 33961781]; PCDHA8 (BioGRID) [PMID 33961781]; PCDHB6 (BioGRID) [PMID 33961781]; PIGG (BioGRID) [PMID 33961781]; PMAIP1 (BioGRID) [PMID 32913203]; POM121 (IntAct/BioGRID) [PMID 28514442, 33961781]; POM121C (BioGRID) [PMID 28514442, 33961781]; PPP3CA (IntAct/BioGRID) [PMID 28514442, 33961781]; PPP3CB (IntAct/BioGRID) [PMID 28514442, 33961781]; PPP3CC (IntAct/BioGRID) [PMID 28514442, 33961781]; PPP3R1 (IntAct/BioGRID) [PMID 28514442, 33961781]; PRKCSH (BioGRID) [PMID 33961781]; PRSS23 (IntAct/BioGRID) [PMID 28514442, 33961781]; PRSS8 (BioGRID) [PMID 33961781].
KLRG2 interacts with PTCD2 (BioGRID) [PMID 33961781]; PTPRS (IntAct/BioGRID) [PMID 28514442, 33961781]; RPS27A (BioGRID) [PMID 28514442, 33961781]; RPS4Y2 (BioGRID) [PMID 33961781]; SFXN2 (BioGRID) [PMID 33961781]; SIDT2 (BioGRID) [PMID 33961781]; SMIM5 (BioGRID) [PMID 33961781]; ST6GALNAC3 (IntAct/BioGRID) [PMID 28514442, 33961781]; ST6GALNAC4 (IntAct/BioGRID) [PMID 28514442, 33961781]; ST8SIA3 (IntAct/BioGRID) [PMID 28514442, 33961781]; STBD1 (IntAct/BioGRID) [PMID 28514442, 33961781]; STK39 (IntAct/BioGRID) [PMID 28514442, 33961781]; TBC1D17 (BioGRID) [PMID 33961781]; TIMP3 (IntAct/BioGRID) [PMID 28514442, 33961781]; TMEM192 (IntAct/BioGRID) [PMID 28514442, 33961781]; TMEM30A (BioGRID) [PMID 33961781]; TMEM30B (IntAct/BioGRID) [PMID 28514442, 33961781]; TMEM74 (BioGRID) [PMID 33961781]; TNFSF9 (IntAct/BioGRID) [PMID 28514442, 33961781]; TNKS (IntAct/BioGRID) [PMID 28514442, 33961781]; TOR1B (IntAct/BioGRID) [PMID 28514442]; TSPAN10 (BioGRID) [PMID 33961781]; UBA52 (IntAct/BioGRID) [PMID 28514442, 33961781]; UBB (BioGRID) [PMID 28514442, 33961781]; UBC (BioGRID) [PMID 28514442, 33961781].
KLRG2 interacts with UBE3C (BioGRID) [PMID 33961781]; UBXN1 (IntAct/BioGRID) [PMID 28514442]; USO1 (BioGRID) [PMID 33961781]; VWA1 (BioGRID) [PMID 33961781]; WNT11 (IntAct/BioGRID) [PMID 28514442, 33961781]; WNT5A (BioGRID) [PMID 33961781]; WNT5B (IntAct/BioGRID) [PMID 28514442, 33961781]; ZDHHC18 (IntAct/BioGRID) [PMID 28514442, 33961781]; ZDHHC6 (IntAct/BioGRID) [PMID 28514442, 33961781]; ZNF185 (BioGRID) [PMID 33961781].